reproduction
Homo sapiens, Harmonizome dataset GO Biological Process Annotations 2015

The production of new individuals that contain some portion of genetic material inherited from one or more parent organisms. (Gene Ontology, GO_0000003)

Link: http://amigo.geneontology.org/amigo/term/GO:0000003
Set type: biological process

Genes (33):
ACR ADAM2 ADAM20 ADAM21 ADAM30 B4GALT1 CATSPER1 CATSPER2 CATSPER3 CATSPER4 CATSPERB CATSPERD CATSPERG CD9 CHAF1B EIF4H HVCN1 IL12B IZUMO1 KCNU1 MMP23B OVGP1 RHOXF1 SELENOP SEMG2
SPAM1 STAT3 TNP1 VGF ZP1 ZP2 ZP3 ZP4
